# retinitis pigmentosa 43

Organism: Rattus norvegicus
Source: Rat Genome Database disease ontology annotations
Evidence codes: ISO sequence orthology

A retinitis pigmentosa that has material basis in mutation in the PDE6A gene on chromosome 5q31-q33.

Genes annotated directly (1):
- Pde6a (phosphodiesterase 6A): ISO from OMIM; ISO from ClinVar PMID:16199547

Identifier: DOID:0110379
Synonyms: PDE6A-RELATED CONDITION; PDE6A-RELATED DISORDERS; Rod-cone dysplasia 3; RP43
Parent terms: is a retinitis pigmentosa
